Organism: Mus musculus
Source: MSigDB 2026.2.Mm, Mammalian Phenotype Ontology

Members (41):
- Ap3b1 (adaptor-related protein complex 3, beta 1 subunit)
- Ap3d1 (adaptor-related protein complex 3, delta 1 subunit)
- Bloc1s4 (biogenesis of lysosomal organelles complex-1, subunit 4, cappuccino)
- Bloc1s5 (biogenesis of lysosomal organelles complex-1, subunit 5, muted)
- Bloc1s6 (biogenesis of lysosomal organelles complex-1, subunit 6, pallidin)
- Celf6 (CUGBP, Elav-like family member 6)
- Crtc1 (CREB regulated transcription coactivator 1)
- Ddc (dopa decarboxylase)
- Disc1 (disrupted in schizophrenia 1)
- Dnajc12 (DnaJ heat shock protein family (Hsp40) member C12)
- Dtnbp1 (dystrobrevin binding protein 1)
- En1 (engrailed 1)
- Esr2 (estrogen receptor 2 (beta))
- Gch1 (GTP cyclohydrolase 1)
- Hps1 (HPS1, biogenesis of lysosomal organelles complex 3 subunit 1)
- Hps3 (HPS3, biogenesis of lysosomal organelles complex 2 subunit 1)
- Hps4 (HPS4, biogenesis of lysosomal organelles complex 3 subunit 2)
- Hps5 (HPS5, biogenesis of lysosomal organelles complex 2 subunit 2)
- Lrp5 (low density lipoprotein receptor-related protein 5)
- Lrtm2 (leucine-rich repeats and transmembrane domains 2)
- Lyst (lysosomal trafficking regulator)
- Maged1 (MAGE family member D1)
- Mchr1 (melanin-concentrating hormone receptor 1)
- Mecp2 (methyl CpG binding protein 2)
- Mitf (melanogenesis associated transcription factor)
- Nenf (neuron derived neurotrophic factor)
- Pah (phenylalanine hydroxylase)
- Prss57 (serine protease 57)
- Pts (6-pyruvoyl-tetrahydropterin synthase)
- Rab27a (RAB27A, member RAS oncogene family)
- Rab27b (RAB27B, member RAS oncogene family)
- Rabggta (Rab geranylgeranyl transferase, a subunit)
- Rnf180 (ring finger protein 180)
- Slc18a2 (solute carrier family 18 (vesicular monoamine), member 2)
- Slc25a12 (solute carrier family 25 (mitochondrial carrier, Aralar), member 12)
- Slc35d3 (solute carrier family 35, member D3)
- Slc6a4 (solute carrier family 6 (neurotransmitter transporter, serotonin), member 4)
- Slc7a11 (solute carrier family 7 (cationic amino acid transporter, y+ system), member 11)
- Spr (sepiapterin reductase)
- Tph1 (tryptophan hydroxylase 1)
- Tph2 (tryptophan hydroxylase 2)

Gene set: MP_DECREASED_SEROTONIN_LEVEL
reduction in the amount of biochemical messenger and regulator, found in the CNS, gastrointestinal tract, and produced by platelets that mediates neurotransmission, gastrointestinal motility, hemostasis, and cardiovascular integrity
Exact source: MP:0010070
